Phenotype: decreased urine protein level
Species: Mus musculus
Database: Mouse Genome Informatics, Mammalian Phenotype annotations of single-gene genotypes
Description: less than the normal amount of proteins in the urine
Identifier: MP:0002963
Synonyms: decreased protein excretion; reduced protein excretion
Parent terms: is a abnormal urine protein level; is a decreased protein level
Child terms with annotated genes: decreased urine microalbumin level (1); decreased urine albumin level (4); decreased urine major urinary protein level (2)

Genes whose perturbation gives this phenotype (6):
- Bloc1s5 (biogenesis of lysosomal organelles complex-1, subunit 5, muted): Bloc1s5<mu>/Bloc1s5<mu> PMID:1912584
- Hps4 (HPS4, biogenesis of lysosomal organelles complex 3 subunit 2): Hps4<le>/Hps4<le> PMID:417081
- Prkaca (protein kinase, cAMP dependent, catalytic, alpha): Prkaca<tm1Gsm>/Prkaca<tm1Gsm> PMID:11875122
- Scube3 (signal peptide, CUB domain, EGF-like 3): Scube3<m1Mhda>/Scube3<m1Mhda> PMID:27815347
- Stat3 (signal transducer and activator of transcription 3): Stat3<tm1Dnl>/Stat3<tm1Dlv> PMID:14673173
- Umod (uromodulin): Umod<tm1.1Rvt>/Umod<+> PMID:28325753; Umod<tm1.1Rvt>/Umod<tm1.1Rvt> PMID:28325753

Further genes annotated to more specific terms (6):
Ar C3 Hsd17b11 Kctd1 Lepr Stat5b
